# negative regulation of synaptic vesicle exocytosis

Organism: Bos taurus
Source: Gene Ontology annotations
Aspect: biological process
Evidence codes: IBA biological aspect of ancestor

Any process that stops, prevents or reduces the frequency, rate or extent of synaptic vesicle exocytosis.

Genes annotated directly (3):
- A0A3Q1NCE9: involved in, IBA
- RAP1A (RAP1A, member of RAS oncogene family): involved in, IBA
- RAP1B (RAP1B, member of RAS oncogene family): involved in, IBA

Identifier: GO:2000301
Parent terms: is a negative regulation of regulated secretory pathway; is a regulation of synaptic vesicle exocytosis
Regulates: negatively regulates synaptic vesicle exocytosis
